# epidermolysis bullosa simplex 2F with mottled pigmentation

Organism: Rattus norvegicus
Source: Alliance of Genome Resources disease annotations
Evidence codes: IEA electronic annotation

An epidermolysis bullosa simplex characterized by generalized blistering with mottled hyper- and hypopigmentation of the skin that has material basis in heterozygous mutation in the keratin-5 gene (KRT5) on chromosome 12q13.13.

Associated genes (1):
- Krt5 (keratin 5): implicated via orthology, IEA based on KRT5 (Hsa)

Identifier: DOID:0111346
Synonyms: EBS2F; EBSMP; epidermolysis bullosa simplex-MP; epidermolysis bullosa simplex with mottled pigmentation; speckled hyperpigmentation, palmo-plantar punctate keratoses and childhood blistering; speckled hyperpigmentation with punctate palmoplantar keratoses and childhood blistering
Parent terms: is a autosomal dominant disease; is a epidermolysis bullosa simplex
